Lobular carcinoma in situ of breast
Homo sapiens, DisGeNET, all sources

UMLS: C0279563
Class: Neoplastic Process

Score below 0.1, mostly text-mined (38):
- CDH1 (cadherin 1)
- PIK3CA (phosphatidylinositol-4,5-bisphosphate 3-kinase catalytic subunit alpha)
- CTNNB1 (catenin beta 1)
- ERBB2 (erb-b2 receptor tyrosine kinase 2)
- AP2B1 (adaptor related protein complex 2 subunit beta 1)
- ANXA6 (annexin A6)
- CCND1 (cyclin D1)
- BRCA1 (BRCA1 DNA repair associated)
- CBFB (core-binding factor subunit beta)
- CLDN4 (claudin 4)
- CLDN7 (claudin 7)
- DDX5 (DEAD-box helicase 5)
- DPEP1 (dipeptidase 1)
- ESR1 (estrogen receptor 1)
- FGFR2 (fibroblast growth factor receptor 2)
- HBG1 (hemoglobin subunit gamma 1)
- HBG2 (hemoglobin subunit gamma 2)
- LMNA (lamin A/C)
- MLH1 (mutL homolog 1)
- MMP9 (matrix metallopeptidase 9)
- MSH2 (mutS homolog 2)
- PGR (progesterone receptor)
- PRLR (prolactin receptor)
- RET (ret proto-oncogene)
- RPE65 (retinoid isomerohydrolase RPE65)
- TFAP2B (transcription factor AP-2 beta)
- TP53 (tumor protein p53)
- TWIST1 (twist family bHLH transcription factor 1)
- UVRAG (UV radiation resistance associated)
- TP63 (tumor protein p63)
- KHDRBS1 (KH RNA binding domain containing, signal transduction associated 1)
- CTCF (CCCTC-binding factor)
- POLD3 (DNA polymerase delta 3, accessory subunit)
- CCL27 (C-C motif chemokine ligand 27)
- CKAP4 (cytoskeleton associated protein 4)
- GATAD2B (GATA zinc finger domain containing 2B)
- LGR6 (leucine rich repeat containing G protein-coupled receptor 6)
- MIR375 (microRNA 375)
